ZNF704 (zinc finger protein 704)
Homo sapiens, ChEA3 tissue library, brain

Content: genes co-expressed with the factor in samples of this tissue

Co-expressed genes (300):
NRCAM, FUT9, LRRTM2, LSAMP, ARHGAP21, CLASP2, KIF1B, RP3-403A15.5, FBXL5, CEP170, WDFY3, TRIM2, ROBO2, NCAM1, MTX3, KIF5C, DGCR5, ANK2, DYNC1H1, NBEA, NR2C2, SATB2, DDX17, CACNA2D1, PLXNA4,
PPM1L, ANK3, SPAG9, SLC10A2, RP3-377O6.2, KRT8P28, PJA2, HECTD4, IGHV3-64, OR3B1P, GRIN2B, PPP1R10P1, MTSS1, MAP2, ZEB2, KIDINS220, MCM2, MPHOSPH8, PDE4DIP, HERC1, CLVS2, NF1, SECISBP2L, ATP9A, SPTAN1,
DCLK1, BMPR2, RP11-358N4.3, TAOK1, SMARCA2, CAMSAP2, FRY, DIP2B, SPIRE1, GTF2IP4, NSD3, TMEM170B, CECR7, CCDC88A, CSRNP3, VPS13C, SMG1, BLTP1, PSD3, KYNUP2, ARFGEF3, TMOD2, DDX6, CCR2, PTPN4,
CTD-2651B20.4, SLAMF8, NTRK3, SLC4A8, AKAP11, ARHGEF9, DGKI, MYO5A, ARHGEF12, TRIO, ARHGAP5, MATR3, SEPTIN3, ADAM22, SORBS1, ZYG11B, NLRP4, TNIK, MTCL2, VPS13D, PHB1P4, KCNH5, ABI2, NRXN1, TNR,
EGLN1, DNM3, AMER2, CHL1, TANC2, FAM168A, MAGI1, TCF4, ADGRB3, NCKAP1, NFAT5, GRIA2, LONRF2, SPTBN1, GRIA1, ZMYND11, TTC3, BRAF, APC, ETV1, SCN3A, DENND11, PTPRD, TRPC5, MACF1,
SACS, LIFR, CHD9, DLG2, SEZ6L, SYT11, TOP2B, PTPRS, NEGR1, RUFY3, PPM1A, ATXN1, HIVEP2, RTN4, TENM1, RALGAPA1, GUCY1A2, DOCK3, RASGRP1, FRRS1L, ARHGEF7, LYST, UBR4, SEPTIN7, AKT3,
JMJD1C, RAPGEF2, NAV3, DST, ROBO1, WDR47, ST8SIA5, FAM169A, ASTN1, RIMS1, ERBB4, SHC3, INPP4A, SCRN1, GNG2, CCSAP, SORL1, RAP2A, UBE3A, ADD2, MED13L, CELF2, QKI, TMEM178B, GH1,
NKAIN2, CNR1, AFF4, LRRC7, RGPD6, KIF21B, GPM6B, FRYL, LDLRAD4, BIRC6, PEG3, OGT, MEGF9, CAMK4, DOCK9, HECTD1, SOX5, LRP4, UBR3, SGIP1, CPEB4, RELCH, GRM7, PIK3CA, CTNND2,
ATP2B4, PRRC2B, SESTD1, WNK1, MPRIP, CADM2, KCND2, TRIM9, RNF180, RPSAP37, SPHKAP, SPEN, EPHA6, ZDHHC17, SOS2, DOP1A, CNTN1, RP11-112J1.3, OBSCN, TMEM181, ATP8A1, ADCY1, C11orf87, KAT2B, TMEM132B,
DMXL1, KLF12, FMN2, SERINC1, CDKL5, PAFAH1B1, ADGRL3, FEM1B, STXBP5, CACNA1E, ARHGEF3, GRIA4, RABGAP1L, HMGN2P28, PCLO, SH3BP5, MIR9-1HG, RBM5, DGKG, PLCL1, CSMD3, GRID2, PGAP1, GNAQ, POGZ,
NSG2, PRKACB, PLXNC1, RAPGEF6, HECTD2, KMT2C, DENND5A, EIF4A2, AKAP6, KLHL24, RAB6A, SCAF11, ARAP2, SYT4, PICALM, ACSL3, FMNL2, FSTL5, SPTBN2, GRIA3, EPS15, RIMKLB, GRIK2, UNC80, RLIM,
GABRA2, CLASP1, SLC1A3, FOXO3, ATG2B, OGA, STOX2, DMXL2, USP32, UBR5, DYNC1LI2, CACNB4, KBTBD11, SUB1, BTBD1, RASSF2, VCPIP1, DNAAF9, OPA1, CREBZF, NR3C2, NCOA1, RB1CC1, KCNA2, ASH1L
